Organism: Bos taurus
Source: Gene Ontology annotations
Aspect: biological process
Evidence codes: IBA biological aspect of ancestor; IEA electronic annotation; ISS sequence or structural similarity

Genes annotated directly (4):
- DNAJC10 (DnaJ heat shock protein family (Hsp40) member C10): involved in, IBA
- XBP1 (X-box binding protein 1): involved in, ISS
- ERN2 (endoplasmic reticulum to nucleus signaling 2): involved in, IBA
- VAPB (VAMP associated protein B and C): involved in, ISS

Genes annotated directly: involved in, IEA (5):
- ERN1 (endoplasmic reticulum to nucleus signaling 1)
- HSPA5 (heat shock protein family A (Hsp70) member 5)
- PARP16 (poly(ADP-ribose) polymerase family member 16)
- PTPN1 (protein tyrosine phosphatase non-receptor type 1)
- TSLIG1 (tRNA splicing ligase complex subunit 1)

GO term: IRE1-mediated unfolded protein response
The series of molecular signals mediated by the endoplasmic reticulum stress sensor IRE1 (Inositol-requiring transmembrane kinase/endonuclease). Begins with activation of IRE1 in response to endoplasmic reticulum (ER) stress, and ends with regulation of a downstream cellular process, e.g. transcription. One target of activated IRE1 is the transcription factor HAC1 in yeast, or XBP1 in mammals; IRE1 cleaves an intron of a mRNA coding for HAC1/XBP1 to generate an activated HAC1/XBP1 transcription factor, which controls the up regulation of UPR-related genes. At least in mammals, IRE1 can also signal through additional intracellular pathways including JNK and NF-kappaB.
Identifier: GO:0036498
Synonyms: endoplasmic reticulum unfolded protein response; IRE1 signaling; IRE1 branch of UPR; UPR signaling by IRE1 stress sensor
Parent terms: is a endoplasmic reticulum unfolded protein response
